# dendritic cell antigen processing and presentation

Organism: Homo sapiens
Source: Gene Ontology annotations
Aspect: biological process
Evidence codes: ISS sequence or structural similarity

The process in which a dendritic cell expresses antigen (peptide or lipid) on its cell surface in association with an MHC protein complex.

Genes annotated directly (1):
- MPEG1 (macrophage expressed 1): involved in, ISS

Further genes annotated to more specific terms (4):
HLA-DRA, HLA-DRB1, HLA-DRB3, CLEC4A

Identifier: GO:0002468
Parent terms: is a antigen processing and presentation
Child terms with annotated genes: myeloid dendritic cell antigen processing and presentation (3); plasmacytoid dendritic cell antigen processing and presentation (1)
